negative regulation of release of sequestered calcium ion into cytosol
Mus musculus, Gene Ontology annotations

Any process that stops, prevents, or reduces the frequency, rate or extent of the release into the cytosolic compartment of calcium ions sequestered in the endoplasmic reticulum or mitochondria.

Identifier: GO:0051280
Synonyms: down regulation of release of sequestered calcium ion into cytosol; down-regulation of release of sequestered calcium ion into cytosol; downregulation of release of sequestered calcium ion into cytosol; negative regulation of cytosolic release of sequestered calcium ion (Ca2+); negative regulation of cytosolic release of stored calcium ion (Ca2+); negative regulation of release of stored calcium ion (Ca2+) into cytosol
Parent terms: is a regulation of release of sequestered calcium ion into cytosol; is a negative regulation of calcium ion transmembrane transport
Regulates: negatively regulates release of sequestered calcium ion into cytosol
Child terms with annotated genes: negative regulation of ryanodine-sensitive calcium-release channel activity (3)
Aspect: biological process
Evidence codes: IDA direct assay; IEA electronic annotation; IGI genetic interaction; ISO sequence orthology

Genes annotated directly (8):
- Trdn (triadin): involved in, ISO
- Tgfb1 (transforming growth factor, beta 1): involved in, ISO; IEA
- Fkbp1b (FK506 binding protein 1b): involved in, IEA; ISO
- Fcrl5 (Fc receptor-like 5): acts upstream of or within, IDA (negatively regulates release of sequestered calcium ion into cytosol) PMID:23509253; IGI with Ptpn6 (negatively regulates release of sequestered calcium ion into cytosol) PMID:23509253; IGI with Lyn (negatively regulates release of sequestered calcium ion into cytosol) PMID:23509253
- Prkce (protein kinase C, epsilon): involved in, ISO
- Ntsr1 (neurotensin receptor 1): involved in, ISO; IEA
- Tgfb2 (transforming growth factor, beta 2): involved in, ISO
- Gsto1 (glutathione S-transferase omega 1): involved in, IEA; ISO

Further genes annotated to more specific terms (3):
Calm2 Pkd2 Calm1
